# cerebral cortex GABAergic interneuron fate commitment

Organism: Mus musculus
Source: Gene Ontology annotations
Aspect: biological process
Evidence codes: IGI genetic interaction

The process in which the developmental fate of a neuroblast becomes restricted such that it will develop into a GABAergic interneuron residing in the cerebral cortex.

Genes annotated directly (2):
- Dlx2 (distal-less homeobox 2): acts upstream of or within, IGI with Dlx1 (occurs in cerebral cortex; results in commitment to GABAergic neuron) PMID:17678855
- Dlx1 (distal-less homeobox 1): acts upstream of or within, IGI with Dlx2 (occurs in cerebral cortex; results in commitment to GABAergic neuron) PMID:17678855

Identifier: GO:0021893
Parent terms: is a neuron fate commitment; part of cerebral cortex GABAergic interneuron differentiation
